Relations of Homo sapiens NCAPD2 in MSigDB transcription factor motif sets, through Pathway Commons

NCAPD2 has its expression controlled by SP1; YY1.